# caudate nucleus development

Organism: Homo sapiens
Source: Gene Ontology annotations
Aspect: biological process
Evidence codes: IMP mutant phenotype

The progression of the caudate nucleus over time from its initial formation until its mature state. The caudate nucleus is the C-shaped structures of the striatum containing input neurons involved with control of voluntary movement in the brain.

Genes annotated directly (1):
- FOXP2 (forkhead box P2): involved in, IMP PMID:11872605

Identifier: GO:0021757
Parent terms: is a neural nucleus development; part of striatum development
